Disease: mitochondrial DNA depletion syndrome 12b
Species: Danio rerio
Database: Alliance of Genome Resources disease annotations
Description: A mitochondrial DNA depletion syndrome that is characterized by childhood onset of slowly progressive hypertrophic cardiomyopathy and generalized skeletal myopathy resulting in exercise intolerance, muscle weakness, and atrophy, and has material basis in autosomal recessive inheritance of homozygous or compound heterozygous mutation in the the solute carrier family 25 member 4 on chromosome 4q35.
Identifier: DOID:0080335
Synonyms: autosomal recessive mitochondrial DNA depletion syndrome-12B; mitochondrial DNA depletion syndrome 12B (cardiomyopathic type) AR; mitochondrial DNA depletion syndrome 12B (cardiomyopathic type), autosomal recessive; MTDPS12B
Parent terms: is a cardiomyopathy; is a autosomal recessive disease; is a mitochondrial DNA depletion syndrome; is a mitochondrial myopathy
Evidence codes: IEA electronic annotation

Associated genes (4):
- si:dkey-251i10.1 (si:dkey-251i10.1): implicated via orthology, IEA based on PET9 (Sce)
- slc25a4 (solute carrier family 25 member 4): implicated via orthology, IEA based on PET9 (Sce), SLC25A4 (Hsa)
- slc25a5 (solute carrier family 25 member 5): implicated via orthology, IEA based on PET9 (Sce)
- slc25a6 (solute carrier family 25 member 6): implicated via orthology, IEA based on PET9 (Sce)
